Phenotype: neuromast deposition
Species: Danio rerio
Database: ZFIN single-gene phenotypes, by affected structure or process
Description: The process in which a migrating neuromast primordium deposits clusters of undifferentiated cells (proneuromasts) along its migratory path in a developing lateral line.
Identifier: GO:0048885
Parent terms: is a negative regulation of cell migration; part of neuromast development
Child terms with annotated genes: posterior lateral line neuromast deposition (10)
Aspect: biological process

Genes whose perturbation gives this phenotype (7):
- aldh1l1 (aldehyde dehydrogenase 1 family, member L1): (process quality) WT + MO2-aldh1l1 ZDB-PUB-140513-121
- fgf10a (fibroblast growth factor 10a): (process quality) zf106Tg + MO1-fgf10a + MO4-tp53 ZDB-PUB-130605-7
- gata4 (GATA binding protein 4): (disrupted) zf106Tg + MO1-gata4 ZDB-PUB-121019-9; (decreased process quality) zf106Tg + MO1-gata4 ZDB-PUB-121019-9
- lef1 (lymphoid enhancer binding factor 1): (process quality) zf106Tg + MO3-lef1 + MO4-tp53 ZDB-PUB-130605-7
- lmln (leishmanolysin like peptidase): (disrupted) WT + MO2-lmln ZDB-PUB-130309-2; (disrupted) WT + MO1-lmln ZDB-PUB-130309-2
- rspo3 (R-spondin 3): (process quality) zf106Tg + MO3-rspo3 + MO4-tp53 ZDB-PUB-130605-7
- sulf1 (sulfatase 1): (decreased process quality) zf106Tg + MO2-sulf1 ZDB-PUB-130422-14

Further genes annotated to more specific terms (10):
- gnb1a (G protein subunit beta 1a)
- src (SRC proto-oncogene, non-receptor tyrosine kinase)
- epcam (epithelial cell adhesion molecule)
- tgfb1a (transforming growth factor, beta 1a)
- ildr1b (immunoglobulin like domain containing receptor 1b)
- hdac3 (histone deacetylase 3)
- kremen1 (kringle containing transmembrane protein 1)
- ext2 (exostosin glycosyltransferase 2)
- f11r.1 (F11 receptor, tandem duplicate 1)
- sh3pxd2aa (SH3 and PX domains 2Aa)
